tRNA methyltransferase activity
Homo sapiens, Gene Ontology annotations

Catalysis of the transfer of a methyl group from a donor to a nucleoside residue in a tRNA molecule. The methyl group can be transfered to the nucleobase or to the ribose group of the nucleoside.

Identifier: GO:0008175
Parent terms: is a RNA methyltransferase activity; is a catalytic activity, acting on a tRNA
Child terms with annotated genes: tRNA (uridine) methyltransferase activity (5); tRNA (guanine) methyltransferase activity (12); tRNA (adenine) methyltransferase activity (5); tRNA (cytidine) methyltransferase activity (10)
Aspect: molecular function
Evidence codes: EXP inferred from experiment; IBA biological aspect of ancestor; IDA direct assay; IEA electronic annotation; NAS non-traceable author statement; TAS traceable author statement

Genes annotated directly (8):
- BCDIN3D (BCDIN3 domain containing RNA methyltransferase): enables, IDA PMID:28119416; IDA PMID:31919512
- FTSJ1 (FtsJ RNA 2'-O-methyltransferase 1): enables, IEA
- LCMT2 (leucine carboxyl methyltransferase 2): enables, TAS; IBA
- TRDMT1 (tRNA aspartic acid methyltransferase 1): enables, IDA PMID:16424344; IEA
- TRMT5 (tRNA methyltransferase 5): enables, IBA
- TRMT9B (tRNA methyltransferase 9B (putative)): enables, EXP PMID:23381944; IEA
- TYW2 (tRNA wybutosine-synthesizing protein 2): enables, IBA
- TYW3 (tRNA-yW synthesizing protein 3 homolog): enables, IBA

Complexes and other annotated entities (1):
- Mitochondrial ribonuclease P complex: enables, NAS PMID:29880640

Further genes annotated to more specific terms (25):
TRMT61A, NSUN6, TRMT2A, NSUN3, TRMO, THUMPD3, TRMT61B, TRMT10B, TRMT1L, TRMT13, METTL1, TRMT1, TRMT10A, TRMT11, METTL2A, METTL2B, TARBP1, TRMT44, ALKBH8, METTL6, METTL8, TRMT10C, THUMPD2, NSUN2, TRMT2B
